Organism: Danio rerio
Source: FishEnrichr library Anatomy GeneRIF Predicted zscore
Set type: genes predicted for the term from their co-expression with genes already linked to it

Genes (21):
dpysl3, hspb7, atp6v1h, nkx2-5, rac3b, pth4, appb, appa, kcnh6a, ntrk2a, mef2ca, fez1, nppa, lurap1, pcdh17, rxfp1, ndrg4, asic2, tcf7l2, rnf207b, popdc2

Gene list: molecular layer corpus cerebelli
